# osmosensory signaling pathway via Sho1 osmosensor

Organism: Saccharomyces cerevisiae S288C
Source: Gene Ontology annotations
Aspect: biological process
Evidence codes: IBA biological aspect of ancestor; IDA direct assay; IEA electronic annotation; IGI genetic interaction; IMP mutant phenotype; IPI physical interaction

The series of molecular signals generated in response to osmotic change, as mediated through a Sho1 osmosensor system.

Genes annotated directly (9):
- STE20 (mitogen-activated protein kinase kinase kinase kinase STE20): involved in, IGI with SSK22 PMID:10970855; IGI with SSK2 PMID:10970855; IMP PMID:10970855
- SHO1 (osmosensor SHO1): involved in, IMP PMID:15200958; IPI with PBS2 PMID:15200958; IPI with STE11 PMID:16778768; IBA; 1 more
- PBS2 (mitogen-activated protein kinase kinase PBS2): involved in, IPI with SHO1 PMID:15200958
- AHK1 (Ahk1p): involved in, IGI with STE50, SSK22, MSB2, SSK2 PMID:26787842; IGI with SSK22, MSB2, HOG1, SSK2 PMID:26787842; IGI with SSK22, MSB2, SSK2 PMID:26787842; IGI with SSK22, MSB2, SSK2, OPY2 PMID:26787842; 4 more
- STE50 (Ste50p): involved in, IMP PMID:11370856
- HKR1 (Hkr1p): involved in, IGI with MSB2 PMID:17627274; IPI with SHO1 PMID:17627274; IEA; IBA
- OPY2 (Opy2p): involved in, IDA PMID:26598606
- MSB2 (Msb2p): involved in, IGI with HKR1 PMID:17627274; IDA PMID:26598606; IEA; IBA
- STE11 (mitogen-activated protein kinase kinase kinase STE11): involved in, IGI with SSK22, SSK2 (part of cellular hyperosmotic response) PMID:9180081

Complexes and other annotated entities (1):
- OPY2-MSB2 osmosensory complex: involved in, IDA PMID:26598606

Identifier: GO:0007232
Synonyms: osmosensory signalling pathway via Sho1 osmosensor; signal transduction during osmotic stress via Sho1 osmosensor
Parent terms: is a osmosensory signaling pathway
